Transcription factor: ZNF468 (zinc finger protein 468)
Species: Homo sapiens
Database: ChEA3 tissue library, hematopoietic
Content: genes co-expressed with the factor in samples of this tissue

Co-expressed genes (300):
AC019070.1 VEGFD SLC6A1 GAPDHP50 VN2R19P CH507-152C13.3 TTLL8 YWHAEP2 CTB-167G5.3 KRT8P39 ROPN1 RP11-184I16.3 TAS2R62P LYPD3 THAP12P3 RPSAP72 LAPTM4BP1 RPL31P1 RP11-655M14.4 DCST2 RP11-346D6.4 VN1R21P CTC-523E23.10 DDO LIN28AP1
SAP130 PGAP4 TBC1D3P2 CYP4F24P CDH10 TMEM151B ZKSCAN1 SNX18P10 MTND3P22 RP11-422P24.9 MTND4P13 RP11-331F4.1 SMURF2P1 FRG1KP ADRA2B TCEAL2 RP3-509I19.1 INTS5 C1orf21 FER1L6 BOLA2P1 RP11-443F16.1 GRID2IP RP11-26J3.4 CTC-273B12.7
RP11-122L4.2 RP11-552J9.12 TRUB1 COX5BP6 GNB3 OR2L2 RPL29P28 SDAD1P1 RASGRF2 FAM120C WWC3 PGM5P4 RP11-603J24.7 RP11-226L15.1 KANK1 RP11-11C20.1 SHTN1 RNF185 ST20-MTHFS RP11-697E2.10 SNX18P25 RPL23AP49 RP11-424E7.3 RP11-346C16.4 MICU3
RP11-413E6.11 TUBAL3 STXBP1 HMGN1P20 ZNF200 CTD-2540L5.9 PJA1 HNRNPA1P59 RP11-341G5.2 BTF3P2 LPCAT3 LRRC37A7P TRBV7-4 DMD RP11-72H11.1 GDI2P1 GS1-111G14.1 VIPAS39 AC013267.1 SPMAP1 RP11-576C2.1 PHETA1 RPL7P54 PHB1P21 ARMCX1
RDH14 IFI35 C2CD5 FITM2 NACAP7 TBX19 CIDEB RP11-275I14.2 RPL7P27 RP11-109N23.6 RP11-50D9.4 TAS2R13 RP11-6C10.1 ACTBP14 DHRS4L1 CRB2 CEP57L1 AC007016.3 AC093698.1 ALDOAP2 COX7A2P2 RARRES2P1 NIPSNAP1 DPH6 AL022345.7
RPL4P1 RP11-401E9.3 PPP1R11P2 TANGO6 CFAP68 GLYCTK OMD TCAP AC083760.1 ABRAXAS2 AL161905.1 CHCHD4 RP11-459A10.1 RP11-780M14.1 SNHG33 RP3-401D24.1 VPS26BP1 NPIPB6 RPSAP20 NTSR1 ORC3 RPL36AP40 SDR42E2 RNF41 IL7
RP11-848G14.2 RP11-572P18.1 DENND1A PCYT1B PPIAL4D RPL7P15 CRKL RPL21P120 TMEM154 ELP3 FAAHP1 COX10 CTD-2290C23.2 ECE2 TBCAP2 RPL6P30 SLC7A5P1 MTND2P24 KRT8P40 RPL12P23 RP11-316J7.4 RPL23AP53 RP11-367H5.8 AC073264.10 RP11-1305N21.3
RPL30P7 ITSN1 EEF1GP8 CSNK2A3 ZNF773 NSFP1 RP1-261D10.1 SNX18P12 RP11-778D9.4 PDE8A HHIP EEF1AKMT3 AADACL3 MTND4P32 B3GALNT1 TAAR5 CTD-2073O6.1 RP11-16L9.1 GALR2 MRPS18B RPL23AP97 KRT10-AS1 ARMCX6 BMERB1 RPL21P32
LAMTOR3P2 MRPS21P1 ADAM20 RP11-449H3.3 PRSS21 RP4-725G10.3 BEX2 FRG1 HLA-DRB4 RP11-113A11.1 RPL7P61 ZNF723 PDZD8 RP11-118H4.1 RPS3AP43 GAPDHP2 ANKRD18CP ST13P19 RP11-472B18.1 RP11-25I15.1 RP11-259P15.3 HSPE1P8 EEF1B2P6 RPS15AP1 ETNK1
CPSF1P1 ACTR5 RPS3 GMPR NUP54 ROPN1B RP11-543B16.1 RPL7P23 HNRNPCP4 DNAJA3 RP11-147L13.7 FAM89A AC004453.8 ZNF260 TMEM163 NBEA RP11-460N20.7 BOLA1 RPS3AP26 TPT1P4 RPS3AP5 ELOBP2 RPL7 IRF5 SMG1P5
SRPRA PEDS1 NRSN2 AC010468.1 OR4C13 RP11-364M6.1 C2orf68 RP11-499O7.4 ZNF665 RPL21P39 FGD5P1 AC007969.5 OR6M1 AC118758.1 AL356289.1 ZFP82 AC016772.4 TAS2R12P NDUFA3P2 EEF1A1P19 AC022210.2 DHX8 C17orf75 MRPS11 TMEM219
CTC-260E6.12 MPP7 DPH3P1 FBXW8 RP11-329A14.1 NPHS1 RPL18AP15 PAWR DCTD RP11-510I6.2 RPL7P6 RP11-434D12.1 RP11-193E15.4 RP13-585F24.1 TMEM182 RP11-94P14.1 CFAP46 SAPCD2P4 SMIM22 PROSER1 EEF1A1P11 AC016712.2 EEF1A1P22 ILF2P2 RPL30P14
